Organism: Macaca mulatta
Source: Gene Ontology annotations
Aspect: biological process
Evidence codes: IEA electronic annotation; ISS sequence or structural similarity

Genes annotated directly (2):
- MIOS (meiosis regulator for oocyte development): involved in, IEA
- ADGRG1 (adhesion G protein-coupled receptor G1): involved in, ISS

GO term: oligodendrocyte progenitor proliferation
The multiplication or reproduction of oligodendrocyte progenitor cells by cell division, resulting in the expansion of their population. Oligodendrocyte progenitors give rise to oligodendrocytes, which form the insulating myelin sheath of axons in the central nervous system.
Identifier: GO:0070444
Synonyms: oligodendrocyte precursor proliferation
Parent terms: is a neural precursor cell proliferation; part of gliogenesis
